Gene list: microglia development
Species: Danio rerio
Database: FishEnrichr library Phenotype GeneRIF Predicted zscore
Set type: genes predicted for the term from their co-expression with genes already linked to it

Genes (101):
acvrl1, ahr2, anxa3a, aqp3a, ar, atp1a1a.2, bmp2a, cav1, cavin1b, ccl25b, cd2ap, cfl1l, clcn2c, cldnb, cldne, cnn2, cnr2, col1a1b, creb3l2, ctsk, cxcl8b.1, dlx3b, dusp6, enpp1, entpd1,
erbb3a, foxc1b, foxi3a, foxq1a, foxq1b, fzd2, gadd45aa, gata3, gcm2, gna12a, grhl1, havcr1, hmgcs1, ifi30a, irf7, itga6b, itgav, itgb3a, jag1b, jupa, kitlga, klf2b, klf6a, krt8, lgals2a,
loxa, lum, lyn, mafba, mfng, mmp11a, mmp14a, mmp14b, mmp2, mpeg1.1, myh9a, myo1cb, myo5b, net1, notch2, nox1, optn, osr1, pak2a, pax1b, pax9, piezo1, pitpnaa, pkp2, pmaip1,
ptges, ptgs2a, pvalb7, rbp7a, rgs2, rhbg, runx2b, runx3, scinla, scinlb, slc12a10.2, slc26a2, slc3a2a, slc7a7, snx5, sparc, spint1a, st14a, stat6, tfap2c, tjp3, tnfrsf1a, tp63, trpv1, twist3,
upk3b
